Organism: Caenorhabditis elegans
Source: WormEnrichr library GO Biological Process AutoRIF Predicted zscore
Set type: genes predicted for the term from their co-expression with genes already linked to it

Genes (200):
mex-6, ima-2, gex-5, F56C9.3, zyg-11, bath-40, gln-5, puf-11, gfat-2, ubxn-1, acly-2, kin-4, C06A5.8, hmg-12, npp-9, sup-17, W05F2.3, cdc-25.1, acs-13, C06A1.4, cey-2, glp-1, F45F2.10, cpg-1, inpp-4B,
such-1, glh-2, tcc-1, wee-1.3, hxk-1, oops-1, rskn-1, maph-1.2, gyg-2, gldi-5, nemp-1, K12D12.5, zwl-1, cye-1, egg-5, B0432.8, cpg-2, lotr-1, F54D11.3, kca-1, gld-3, chl-1, ZK616.5, ptc-1, D1044.6,
ent-5, T19B4.5, lin-41, rme-2, chin-1, rog-1, F56C9.10, M106.2, F41H10.3, egg-6, hrpk-1, tpxl-1, neg-1, gls-1, hrde-1, ooc-3, num-1, wip-1, daz-1, egg-3, C16C10.1, pygl-1, rml-1, elli-1, wago-4,
dab-1, memi-3, cpb-3, acs-4, cdc-48.1, F55A11.7, egg-1, C14B1.7, perm-1, Y45G5AM.9, gfat-1, cbd-1, pqn-20, lin-45, Y75B12B.1, xnd-1, F54E12.2, mip-1, pgap-1, pod-1, snpc-1.2, lin-23, ifet-1, cey-3, F33E11.2,
cpg-3, wdr-5.3, mrp-7, F31F6.1, C27D9.1, samp-1, cgh-1, mex-5, mex-1, F20G4.2, npp-7, tbc-20, rnp-8, cyp-31A5, R74.8, slfl-5, egg-2, F43D2.2, gtbp-1, K11H3.8, hpo-40, chs-1, Y65A5A.2, memi-2, sel-5,
F56C9.6, puf-5, wago-1, T24D1.3, T13F2.6, Y73B3A.1, W06B4.1, sqv-5, cpar-1, nefr-1, oma-2, tdc-1, R04D3.3, puf-7, gld-4, pup-2, deps-1, abi-1, C01F1.6, daf-18, puf-8, nos-3, F31F6.3, mrp-4, ptr-2,
T01C3.3, cyld-1, ZK637.6, puf-6, pipp-4P, hmg-20, dbn-1, Y57A10A.31, K04C1.5, C50E3.11, spe-39, spn-4, W08F4.3, par-3, ife-3, gla-3, ntl-2.2, Y59A8B.21, car-1, egg-4, C50E3.5, dgtr-1, sep-1, nos-1, K09E3.7,
marc-3, meg-1, larp-5, parp-1, rga-3, zipt-7.1, ced-3, F31F6.2, cyp-31A2, K11H3.4, puf-10, sqv-1, gld-1, F19B10.5, inx-22, mip-2, Y56A3A.16, apx-1, memi-1, puf-3, C27C12.3, zif-1, plk-3, Y41D4B.4, T10C6.7

Gene set: positive regulation of oogenesis (GO:1905881)
